microRNA set: UUCAAUA
Species: Arabidopsis thaliana
Database: miEAA, miRBase Seed family mature

microRNAs (1):
- ath-miR396a-3p
